Organism: Drosophila melanogaster
Source: Gene Ontology annotations
Aspect: molecular function
Evidence codes: IBA biological aspect of ancestor; IPI physical interaction

Genes annotated directly (2):
- FAM21 (Family with sequence similarity 21): enables, IBA
- iPLA2-VIA (calcium-independent phospholipase A2 VIA): enables, IPI with Vps26 PMID:29909971; IPI with Vps35 PMID:29909971

GO term: retromer complex binding
Binding to a retromer complex.
Identifier: GO:1905394
Parent terms: is a protein-containing complex binding
